Organism: Homo sapiens
Source: Harmonizome dataset HuGE Navigator Gene-Phenotype Associations
Set type: phenotype
Association: gene-phenotype associations by automated GWAS curation
Measurement: genetic association by text-mining

Genes (217):
ABCB1, ACE, ACHE, ADCY1, ADCY2, ADCY8, ADCY9, ADORA2A, AGER, AKT1, ALOX12, AMBRA1, ANK3, ANXA7, APOE, BCHE, BDNF, BMP6, CACNA1C, CACNG2, CAMK2A, CAMK2B, CAMK2G, CBS, CCKAR,
CCL2, CHAT, CHI3L1, CHRFAM7A, CHRM1, CHRM2, CHRM3, CHRM4, CHRM5, CHRNA10, CHRNA2, CHRNA3, CHRNA4, CHRNA5, CHRNA6, CHRNA7, CHRNA9, CHRNB2, CHRNB3, CHRNB4, CNNM2, CNTF, COMT, CPLX2, CREB1,
CREBBP, CSMD1, CYP1A2, CYP2C19, CYP2D6, CYP3A4, CYP3A5, CYP3A7, DAO, DAOA, DBH, DCDC2, DDC, DGKZ, DISC1, DNAJC9, DRD1, DRD2, DRD3, DRD4, DRD5, DTNBP1, EGF, EGR3, ESR1,
FARS2, FOLH1, FYN, GABBR1, GABRG2, GAD1, GAD2, GHRL, GLS, GLUD1, GLUD2, GLUL, GNAS, GNB1L, GRIA1, GRIA2, GRIA3, GRIA4, GRIK3, GRIN1, GRIN2A, GRIN2B, GRIN2C, GRIN2D, GRIN3A,
GRIN3B, GRM1, GRM2, GRM3, GRM4, GRM5, GRM6, GRM7, GRM8, GSK3A, GSK3B, GSTA1, HDC, HNMT, HOMER1, HPS4, HRH1, HRH2, HRH3, HRH4, HSPA1B, HSPA1L, HTR1A, HTR1B, HTR1D,
HTR1E, HTR1F, HTR2A, HTR2B, HTR2C, HTR3A, HTR3B, HTR3C, HTR3D, HTR3E, HTR4, HTR5A, HTR6, HTR7, IL1B, ITIH3, ITIH4, KCNH2, KIAA0319, LYRM4, MAOA, MAOB, MBP, MDK, MIR137,
MIR137HG, MSS51, MTHFR, MTR, MTRR, NEFM, NET1, NEUROG1, NOS1, NOTCH4, NPSR1, NR4A2, NRG1, NRG3, NTRK2, OXT, OXTR, PIP4K2A, PPP1R1B, PPP3CB, PPP3R1, PPP3R2, PRKACG, PRKCA, PRNP,
PRODH, PTPRA, RELN, RGS10, RGS2, RGS4, RGS9, RIMS1, SCN2A, SCN8A, SEMA3A, SIGMAR1, SLC17A6, SLC17A7, SLC18A1, SLC18A2, SLC19A1, SLC1A1, SLC1A2, SLC1A3, SLC1A6, SLC6A2, SLC6A3, SLC6A4, SNAP25,
SOD1, SOD2, STH, SULT4A1, SYT11, SYT4, TAAR6, TCF4, TH, THBS1, TNF, TPH1, TPH2, TXNDC5, VGF, ZDHHC8, ZNF804A

Gene set: Schizophrenic Psychology
